Organism: Mus musculus
Source: Enrichr library Allen Brain Atlas
Set type: genes expressed above or below the brain average in a brain structure
Resource: http://www.brain-map.org/

Up-regulated or higher (301):
Abca1, Abra, Acmsd, Adam30, Adcyap1, Adgrf5, Adgrv1, Aldh1a1, Aldh1l1, Aldoc, Alg9, Alppl2, Amacr, Amn, Ankrd34b, Anxa1, Apba1, Arhgap24, Arhgap29, Arhgap6, Arsk, Art4, Asf1a, Aspn, Awat2,
B3galt4, Batf3, Bnc2, Bnip2, C1ORF158, C2cd3, C4ORF51, C6ORF211, C8ORF76, Cabyr, Camsap1, Capn13, Capza1, Carmil3, Cbln4, Cd200r1, Cdhr2, Ces5a, Cfap251, Cftr, Cgn, Chrm5, Chrna1, Chrna4, Chrna5,
Chrnb3, Chst3, Clgn, Clic6, Clptm1l, Clu, Cmbl, Cntnap4, Col11a1, Cpxm2, Crebzf, CSHL1, Csrp1, Cst8, Ctnna1, Ctps1, Ctxn2, Cwc15, CYP2F1, Dcstamp, Ddc, Dennd1b, Dhrs7c, Dipk1c, Dlk1,
Dnaaf19, Dnajc3, Dnhd1, Dppa5a, Drd2, Eaf2, Efcab5, En1, F2r, Fam161a, Fam184a, Fbln1, Fgf16, Fgf21, Fgf3, Fkbp10, Foxa1, Fzd9, G3bp1, Gast, Gc, Gch1, Gfra4, Ghsr, Gjc1,
Gjc3, Gjd3, Glra3, Gp6, Gpr82, Gucy2c, Gys2, Has2, Hgd, Hmx3, Iapp, Icam4, Ifrd2, Igf2, Igsf10, Il12a, Il13ra1, Il5, Il9r, Iqcj, Iqck, Irag1, Isg20, Isl2, Itgae,
Kcnd3, Kcns3, KIAA1804, Klhl1, Klk10, Krt16, Lair1, Lap3, Lat, Lbh, Lca5l, Lcn8, Ldoc1, Letm2, Lipa, Lix1, Lrch1, Lrrc3b, Lss, Ltbp1, Ly6d, Lyzl4, Mageh1, Magohb, Ebf3,
Mboat1, Mex3d, Mfng, Mgp, Mgst2, Mlycd, Mobp, Mrgprd, Mrgprf, Pip, Mthfd2, Myl9, Naa50, Nat8b-ps, Ncapg, Nedd9, Nell1, Nenf, Npas1, Npas3, Nrap, Nsun4, Ntn1, Ntng1, Ntsr1,
Nup155, Nupr1, Olig1, Opalin, Oprk1, Or4k1, Or51b6, Or52i2, Or5a1, Ovca2, P2ry10, Pabpc4l, Pax5, Pbx3, Pcdh11x, Pcdhb3, Pdcd1, Ggt1, Pglyrp1, Phospho2, Pigl, Pitx2, Pla2g1b, Pla2g4a, Pla2r1,
Plb1, Plekha8, Plekhg1, Pms1, Poldip3, Postn, Pou4f3, Ppm1n, Ppp3r2, Prmt7, Prpf40b, Ptpn7, Rab37, Ret, Retreg1, Rgr, Rhcg, Rhebl1, Ribc1, Rln3, Rnase10, Rnase12, Rnase9, Rpgr, Scgb3a1,
Sdc2, Sema3f, Sema4d, Serpina10, Sh3d19, Shd, Slc10a1, Slc10a4, Slc13a3, Slc18a2, Slc22a16, Slc22a2, Slc25a24, Slc25a41, Slc45a1, Slc45a2, Slc6a11, Slc6a16, Slc6a3, SLCO1B3, Slitrk6, Snapc5, Socs6, Spata4, Spats1,
Spats2l, Spem1, Spo11, Spsb2, Srpk3, Srpx, St6galnac1, Surf6, Sv2c, Sycp1, Syt9, Tacc3, Tacr3, Tap2, Tcf7l2, Tdp1, Tecta, Tgfbr1, Th, Tiprl, Tlr3, Tlr9, Tmbim6, Tmem132c, Tmprss3,
Tnfrsf17, Tnnt1, TP63, Trp53i13, Tspan2, Ttll10, Twist2, Ube3d, Ugt1a1, UGT1A4, Ung, Upk3a, Vamp2, Vangl1, Vash2, Vsx1, Vwce, Vwde, Wdr25, Xylt2, Ydjc, Zfp14, ZNF43, ZNF773, Zswim5,
Zyg11a

Down-regulated or lower (300):
Mpp7, Rin3, Pag1, Acap3, Layn, Camkk2, Tor3a, Zfp451, Ubxn6, Krt75, C1ORF21, Sf3b1, C2ORF57, B3gnt2, Dnajb14, Zbtb16, Rnf19b, Psmd8, Dusp18, Aga, Tbx15, Lmnb2, Pcdhga1, ZNF799, Tspyl5,
Id2, Mfsd11, Cib1, Adamts20, Dbx2, Cdk5, Nup107, Gabra5, MORC2, C9ORF173, Med10, Efhb, Sycp3, C20ORF173, Hmbs, Galnt4, Bmp3, Abtb1, Il21r, Dusp4, Msl1, Son, Smoc2, Tmem215, Nfam1,
Mrpl24, Glod5, Atl2, Kcnmb1, Zfp148, Cpt1a, Exoc8, Stard13, Ephx1, Slc12a6, Oxa1l, Sumo3, Rnf41, Rdh12, Slf1, Ptprg, Ss18, Cdc26, Utrn, Dpp3, Dpp8, Polq, Hoxb2, Tmem178, Pycr1,
Sh3gl1, Dcaf15, Tm2d2, Rbm15, LOC102288414, Selenoi, Pcdhgb7, Mill2, Dync2i1, Marchf7, Dpys, Socs3, Hgs, Mrpl11, Lipt2, Xrn1, Pex26, Dennd1a, Rock1, Greb1l, Dtwd1, Cnot4, Suox, Thrb, Ing2,
Mfsd8, Celsr1, Col27a1, Anks6, Fosb, Kif21b, Rgs2, Tbpl2, Arhgap33, Rps6ka5, Cd6, Tarbp2, Midn, Commd4, Atf6, Bahcc1, Hipk3, Atg14, Rev3l, C2ORF81, Phf5a, Rnf38, Tnrc18, Btg1, Sh3pxd2a,
Pygm, ZNF729, C8ORF46, Fcho2, Foxi3, Ccdc80, Prpf3, Mapkapk3, Xdh, Sall3, Prss22, Bcl11a, Pdia2, Fam107a, Hps4, Nagk, Trhde, Cd72, Hoxa7, Prg2, Rfc5, Mybpc1, Ap1ar, C9ORF131, Tmem74,
Gpr176, Ski, Mgat4b, Cyth2, C17ORF59, KIAA0101, Polh, Krt20, Dnase1l1, Hpgds, Osbpl8, Npvf, Odad3, Sema3a, Ankrd35, Laptm4b, H1f3, Tnfsf8, Neto1, FCGR1A, Tmtc1, Slco1c1, Hand1, Rbbp4, Shc4,
Nadk, Limd1, Gdf1, Phf6, Lyar, Egln1, Myh9, Dusp9, Satb2, Ccdc117, Abhd2, Tmem52, Golga7b, Gpam, Uhrf2, Spry2, Pitpnm3, Qtrt1, Lzts1, Plekhg4, Psen2, Dpep3, Tex22, Slc30a5, Crtam,
Pgap3, C20ORF96, Siral2, Susd4, Zfp771, Kdm5c, Nup153, Gmeb2, Psmb6, Pak6, Prlhr, Msl2, C4ORF17, Mphosph10, Cnot8, Cic, Chst10, Slc35d2, Cdk6, Crhr2, Tnfaip8, Srsf7, Zc3h14, Pspn, Pnrc2,
Dhx40, Limk1, Hebp2, Pcdha12, Gemin5, Pla2g2f, Ppargc1b, Tbl1x, Anxa11, Il20ra, Gcc2, Tbx3, Gstm2, Tmem131l, Napa, Lcor, Trim24, Abcg8, Bag4, Polr2e, AMELY, Meig1, Mnt, Slco5a1, Ptk7,
Mapk4, Synpo, Tbc1d22b, Pcsk5, Tomm70a, Prdm10, Mcm6, Gipr, Prkx, Gadd45g, Gm2a, Mars2, Gabpa, C1ORF64, Katnal2, Awat1, Rps6ka2, Hunk, Cbfb, C10ORF71, Msh5, Mtmr3, Mctp1, Osbpl1a, Ascc3,
Clcn1, Dsc2, Vps45, Msh6, Onecut2, Prdm16, Gng12, Wdr12, Gabpb2, Baz1a, Myo9b, ZNF292, Npepl1, Psmd12, Runx3, Myo7a, B3galt1, Zfp516, Slc5a7, Mindy4, Zfp609, Ar, Mageb5, Tfap2b, E2f5

Gene set: basal plate of p2
